amino acid biosynthetic process
Escherichia coli K-12, Gene Ontology annotations

The chemical reactions and pathways resulting in the formation of amino acids, organic acids containing one or more amino substituents.

Identifier: GO:0008652
Synonyms: amino acid anabolism; amino acid biosynthesis; amino acid formation; amino acid synthesis; cellular amino acid biosynthetic process
Parent terms: is a amino acid metabolic process; is a biosynthetic process
Child terms with annotated genes: L-histidine biosynthetic process (9); alanine biosynthetic process (6); 4-aminobenzoate biosynthetic process (3); aspartate family amino acid biosynthetic process (25); serine family amino acid biosynthetic process (17); pyruvate family amino acid biosynthetic process (18); glutamate family amino acid biosynthetic process (24); L-homoserine biosynthetic process (5); L-selenocysteine biosynthetic process (3); L-citrulline biosynthetic process (3); amino acid salvage (3); erythrose 4-phosphate/phosphoenolpyruvate family amino acid biosynthetic process (12)
Aspect: biological process
Evidence codes: IDA direct assay; IEA electronic annotation; IMP mutant phenotype

Genes annotated directly (6):
- asnB (asparagine synthetase B): acts upstream of or within, IMP PMID:6102982
- carB (carbamoyl-phosphate synthetase large subunit): acts upstream of or within, IMP PMID:1737023
- cysK (cysteine synthase A): acts upstream of or within, IDA PMID:338862
- dapB (4-hydroxy-tetrahydrodipicolinate reductase): acts upstream of or within, IDA PMID:4151489
- ilvM (acetolactate synthase II subunit IlvM): acts upstream of or within, IDA PMID:9581571
- serB (phosphoserine phosphatase): acts upstream of or within, IDA PMID:14086727

Genes annotated directly: involved in, IEA (9):
- lysC (aspartate kinase III)
- cysI (sulfite reductase, hemoprotein subunit)
- metE (cobalamin-independent homocysteine transmethylase)
- metL (fused aspartate kinase/homoserine dehydrogenase 2)
- thrA (fused aspartate kinase/homoserine dehydrogenase 1)
- asd (aspartate-semialdehyde dehydrogenase)
- pabC (aminodeoxychorismate lyase)
- usg (putative semialdehyde dehydrogenase Usg)
- proB (glutamate 5-kinase)

Further genes annotated to more specific terms (97):
alaA, alaC, alr, argA, argB, argC, argD, argE, argF, argG, argH, argI, argR, asnA, aspC, astC, avtA, carA, cbl, cysB, cysE, cysJ, cysM, cysZ, dadX,
dapA, dapD, dapE, dapF, gcl, gdhA, ggt, glnA, gltB, gltD, glyA, hisA, hisB, hisC, hisD, hisF, hisG, hisH, hisI, hisL, ilvA, ilvB, ilvC, ilvD, ilvE,
ilvH, ilvI, ilvN, ivbL, leuA, leuB, leuC, leuD, leuL, ltaE, lysA, lysR, metA, metB, metF, metH, mhpE, mmuM, pabA, pabB, panD, pheA, proA, proC, putA,
puuA, selA, selD, serA, serC, serS, tdh, thrB, thrC, thrL, trpA, trpB, trpC, trpD, trpE, tyrA, tyrB, wcaB, ybiB, ygeW, ygeY, yhfS
